Cell type: Chondrocyte, Aorta
Species: Mus musculus
Database: CellMarker 2.0
Cell Ontology: CL:0000138
Papers: Environment-Sensing Aryl Hydrocarbon Receptor Inhibits the Chondrogenic Fate of Modulated Smooth Muscle Cells in Atherosclerotic Lesions. Circulation 2020 (PMID 32441123) | Single-cell analysis of salt-induced hypertensive mouse aortae reveals cellular heterogeneity and state changes. Experimental & molecular medicine 2021 (PMID 34862465)
Tissue: Aorta
Condition: normal

Marker genes (4):
- Acan (aggrecan): experiment (PMID 34862465)
- Alpl (alkaline phosphatase, liver/bone/kidney): experiment (PMID 32441123)
- Col11a1 (collagen, type XI, alpha 1): experiment (PMID 34862465)
- Col2a1 (collagen, type II, alpha 1): experiment (PMID 32441123)
